Atypical Hemolytic Uremic Syndrome
Homo sapiens, Comparative Toxicogenomics Database

Identifier: MESH:D065766

Marker or mechanism genes (9):
- C3 (complement C3): OMIM 612925
- CD46 (CD46 molecule): PMID 14615110
- CFB (complement factor B): PMID 17182750
- CFH (complement factor H): PMID 14978182, 22019782
- CFHR1 (complement factor H related 1): OMIM 235400
- CFHR3 (complement factor H related 3): OMIM 235400
- CFI (complement factor I): OMIM 612923
- DGKE (diacylglycerol kinase epsilon): PMID 23542698
- THBD (thrombomodulin): PMID 19625716
